Organism: Homo sapiens
Source: miEAA, NPInter mature

microRNAs (177):
hsa-miR-630 hsa-miR-200a-3p hsa-miR-141-3p hsa-miR-570-3p hsa-miR-107 hsa-miR-185-3p hsa-miR-590-3p hsa-miR-188-3p hsa-miR-1253 hsa-miR-219a-1-3p hsa-miR-92a-2-5p hsa-miR-199b-3p hsa-miR-578 hsa-miR-4263 hsa-miR-1202 hsa-miR-1244 hsa-miR-346 hsa-miR-103a-2-5p hsa-miR-1260b hsa-miR-605-5p hsa-miR-3155a hsa-miR-302b-3p hsa-miR-15a-3p hsa-miR-656-3p hsa-miR-1-3p
hsa-miR-551b-3p hsa-miR-3123 hsa-miR-493-3p hsa-miR-3125 hsa-miR-3140-3p hsa-miR-633 hsa-miR-328-3p hsa-miR-27b-3p hsa-miR-1251-5p hsa-miR-200c-3p hsa-miR-380-3p hsa-miR-1276 hsa-miR-3133 hsa-miR-664a-3p hsa-miR-4262 hsa-miR-18a-3p hsa-miR-200b-3p hsa-miR-149-3p hsa-miR-600 hsa-miR-761 hsa-miR-583 hsa-miR-4322 hsa-miR-592 hsa-miR-181c-3p hsa-miR-211-5p
hsa-miR-3074-3p hsa-miR-1185-5p hsa-miR-29a-3p hsa-miR-1229-3p hsa-miR-1299 hsa-miR-613 hsa-miR-485-3p hsa-miR-323b-3p hsa-miR-1231 hsa-miR-373-3p hsa-miR-567 hsa-miR-511-5p hsa-miR-484 hsa-miR-125b-2-3p hsa-miR-558 hsa-miR-3194-5p hsa-miR-3169 hsa-miR-588 hsa-miR-4269 hsa-miR-4279 hsa-miR-512-3p hsa-miR-650 hsa-miR-187-3p hsa-miR-132-3p hsa-miR-27a-3p
hsa-miR-3173-3p hsa-miR-944 hsa-miR-1252-5p hsa-miR-616-3p hsa-miR-4282 hsa-miR-186-3p hsa-miR-2278 hsa-miR-3148 hsa-miR-3180-3p hsa-miR-3147 hsa-miR-4296 hsa-miR-769-3p hsa-miR-181b-5p hsa-miR-875-3p hsa-miR-202-3p hsa-miR-556-3p hsa-miR-4270 hsa-miR-3156-5p hsa-miR-1912-3p hsa-miR-1291 hsa-miR-331-3p hsa-miR-302c-3p hsa-miR-199a-3p hsa-miR-661 hsa-miR-142-3p
hsa-miR-2054 hsa-miR-424-3p hsa-miR-759 hsa-miR-607 hsa-miR-204-5p hsa-miR-297 hsa-miR-3185 hsa-miR-382-3p hsa-miR-214-3p hsa-miR-548v hsa-miR-4265 hsa-miR-606 hsa-miR-495-3p hsa-miR-632 hsa-miR-1915-3p hsa-miR-4283 hsa-miR-15b-3p hsa-miR-548x-3p hsa-miR-4288 hsa-miR-645 hsa-miR-4330 hsa-miR-429 hsa-miR-222-3p hsa-miR-128-3p hsa-miR-3151-5p
hsa-miR-499a-3p hsa-miR-455-3p hsa-miR-649 hsa-miR-100-3p hsa-miR-3145-3p hsa-miR-1260a hsa-miR-4306 hsa-miR-433-3p hsa-miR-181d-5p hsa-miR-1272 hsa-miR-643 hsa-miR-3128 hsa-miR-3166 hsa-miR-3681-3p hsa-miR-3202 hsa-miR-324-3p hsa-miR-889-3p hsa-miR-421 hsa-miR-642a-5p hsa-miR-206 hsa-miR-3199 hsa-miR-412-3p hsa-miR-124-3p hsa-miR-1245a hsa-miR-18b-3p
hsa-miR-216a-3p hsa-miR-888-3p hsa-miR-215-5p hsa-miR-589-3p hsa-miR-383-5p hsa-miR-1283 hsa-miR-3152-3p hsa-miR-4261 hsa-miR-764 hsa-miR-101-3p hsa-miR-3129-5p hsa-miR-1226-3p hsa-miR-4271 hsa-miR-506-3p hsa-miR-767-3p hsa-miR-192-3p hsa-miR-599 hsa-miR-654-3p hsa-miR-548u hsa-miR-513b-5p hsa-miR-655-3p hsa-miR-539-5p hsa-miR-10b-3p hsa-miR-597-5p hsa-miR-5688
hsa-miR-150-3p hsa-miR-181a-3p

microRNA set: SCD
